Cell type: T cell progenitor, Vocal cord, Laryngeal Squamous Cell Carcinoma
Species: Homo sapiens
Database: CellMarker 2.0
Papers: Cellular heterogeneity landscape in laryngeal squamous cell carcinoma. International journal of cancer 2020 (PMID 32638385)
Tissue: Vocal cord
Condition: Laryngeal Squamous Cell Carcinoma

Marker genes (2):
- HMGB2 (high mobility group box 2): experiment (PMID 32638385)
- MKI67 (marker of proliferation Ki-67): experiment (PMID 32638385)
